Organism: Mus musculus
Source: Gene Ontology annotations
Aspect: biological process
Evidence codes: IEA electronic annotation

Genes annotated directly (1):
- Tymp (thymidine phosphorylase): involved in, IEA

Further genes annotated to more specific terms (15):
Aldh6a1, Cad, Cmpk1, Cps1, Ctps1, Ctps2, Dhodh, Dpyd, Dpys, Mapk1, Mtor, Shmt1, Tet2, Tyms, Umps

GO term: pyrimidine nucleobase metabolic process
The chemical reactions and pathways involving pyrimidine nucleobases, 1,3-diazine, organic nitrogenous bases.
Identifier: GO:0006206
Synonyms: pyrimidine base metabolic process; pyrimidine base metabolism
Parent terms: is a nucleobase metabolic process; is a pyrimidine-containing compound metabolic process
Child terms with annotated genes: pyrimidine nucleobase catabolic process (3); pyrimidine nucleobase biosynthetic process (10); cytosine metabolic process (2); thymine metabolic process (3); uracil metabolic process (2)
